Organism: Homo sapiens
Source: Harmonizome dataset Pathway Commons Protein-Protein Interactions
Set type: interacting protein
Association: protein-protein associations from low-throughput or high-throughput protein-protein interaction data
Measurement: association by data aggregation

Genes (19):
ARHGAP10, ARHGAP26, ARHGAP35, ARHGAP5, CIT, PLEKHG5, PLXNB1, RGS14, ROCK1, SFN, SKP2, UBC, UBXN11, YWHAB, YWHAE, YWHAG, YWHAH, YWHAQ, YWHAZ

Gene set: RND3
Rho family GTPase 3. This gene encodes a protein which is a member of the small GTPase protein superfamily. The encoded protein binds only GTP but has no GTPase activity, and appears to act as a negative regulator of cytoskeletal organization leading to loss of adhesion. Multiple alternatively spliced variants, encoding the same protein, have been identified. [provided by RefSeq, Dec 2011] (NCBI Entrez Gene Database, 390)
Link: http://www.ncbi.nlm.nih.gov/gene/390
